# GAC codon-amino acid adaptor activity

Organism: Candida parapsilosis CDC317
Source: Gene Ontology annotations
Aspect: molecular function
Evidence codes: ISM sequence model

A triplet codon-amino acid adaptor activity that recognizes a GAC codon.

Genes annotated directly (6):
- tD(GUC)1: enables, ISM PMID:9023104
- tD(GUC)2: enables, ISM PMID:9023104
- tD(GUC)3: enables, ISM PMID:9023104
- tD(GUC)4: enables, ISM PMID:9023104
- tD(GUC)5: enables, ISM PMID:9023104
- tD(GUC)6mt: enables, ISM PMID:9023104

Identifier: GO:0033458
Parent terms: is a triplet codon-amino acid adaptor activity
